Organism: Mus musculus
Source: Gene Ontology annotations
Aspect: molecular function
Evidence codes: IBA biological aspect of ancestor; IDA direct assay; IEA electronic annotation; ISO sequence orthology; ISS sequence or structural similarity; TAS traceable author statement

Genes annotated directly (23):
- Taf7 (TATA-box binding protein associated factor 7): contributes to, IBA; IEA; ISO | enables, ISO
- Gtf2f2: enables, ISO
- Snapc2 (small nuclear RNA activating complex, polypeptide 2): enables, IEA
- Gtf2a1: enables, IEA; ISO
- Taf6 (TATA-box binding protein associated factor 6): contributes to, IBA; IEA; ISO | enables, IEA
- Taf5 (TATA-box binding protein associated factor 5): contributes to, IBA; ISO | enables, ISO
- Gtf2h2: enables, IBA; ISO
- Gtf2e1: enables, IEA; ISO
- Snapc4 (small nuclear RNA activating complex, polypeptide 4): enables, ISO
- Taf12 (TATA-box binding protein associated factor 12): contributes to, IEA; ISO
- Taf6l (TATA-box binding protein associated factor 6 like): enables, IEA
- Brf2: enables, IBA
- Tbpl2 (TATA box binding protein like 2): enables, IBA
- Taf4 (TATA-box binding protein associated factor 4): contributes to, IBA; ISO
- Tbp (TATA box binding protein): contributes to, ISO | enables, IBA; IEA; ISO
- Prrx1 (paired related homeobox 1): enables, IDA (occurs in mesenchymal cell; has input Mir875) PMID:32188878; IEA
- Tbpl1 (TATA box binding protein-like 1): enables, IEA; ISO
- Snapc5 (small nuclear RNA activating complex, polypeptide 5): enables, IEA
- Taf1 (TATA-box binding protein associated factor 1): enables, IEA; IBA; ISO
- Prrx2 (paired related homeobox 2): enables, IDA (occurs in mesenchymal cell; has input Mir875) PMID:32188878; IEA
- Ccnh (cyclin H): contributes to, IEA; ISO
- Taf10 (TATA-box binding protein associated factor 10): contributes to, IBA; IEA; ISO | enables, ISO
- Foxa2 (forkhead box A2): enables, TAS PMID:26494787

Genes annotated directly: enables, IBA; IEA; ISO (8):
- Gtf2h4
- Gtf2e2
- Gtf2a2
- Gtf2f1
- Drap1 (DR1 associated protein 1)
- Gtf2h3
- Dr1 (down-regulator of transcription 1)
- Gtf2b

Genes annotated directly: contributes to, IBA (6):
Taf11, Taf2, Taf4b, Taf7l, Taf9, Taf9b

Complexes and other annotated entities (1):
- General transcription factor complex TFIID, Taf4b variant: enables, ISS

GO term: RNA polymerase II general transcription initiation factor activity
A general transcription initiation factor activity that contributes to transcription start site selection and transcription initiation of genes transcribed by RNA polymerase II. The general transcription factors for RNA polymerase II include TFIIB, TFIID, TFIIE, TFIIF, TFIIH and TATA-binding protein (TBP). In most species, RNA polymerase II transcribes all messenger RNAs (mRNAs), most untranslated regulatory RNAs, the majority of the snoRNAs, four of the five snRNAs (U1, U2, U4, and U5), and other small noncoding RNAs. For some small RNAs there is variability between species as to whether it is transcribed by RNA polymerase II or RNA polymerase III. However there are also rare exceptions, such as Trypanosoma brucei, where RNA polymerase I transcribes certain mRNAs in addition to its normal role in rRNA transcription.
Identifier: GO:0016251
Synonyms: basal RNA polymerase II transcription factor activity; general RNA polymerase II transcription factor activity; GTF2 activity
Parent terms: is a general transcription initiation factor activity
